Organism: Homo sapiens
Source: miEAA, NPInter mature

microRNAs (35):
hsa-miR-302d-3p, hsa-miR-574-3p, hsa-miR-526b-3p, hsa-miR-759, hsa-miR-1290, hsa-miR-520d-3p, hsa-miR-302c-3p, hsa-miR-558, hsa-miR-302a-3p, hsa-miR-648, hsa-miR-549a-3p, hsa-miR-1301-3p, hsa-miR-320d, hsa-miR-320a-3p, hsa-miR-224-3p, hsa-miR-367-3p, hsa-miR-518f-3p, hsa-miR-20a-3p, hsa-miR-320b, hsa-miR-3065-3p, hsa-miR-184, hsa-miR-520c-3p, hsa-miR-346, hsa-miR-1184, hsa-miR-520b-3p,
hsa-miR-520g-3p, hsa-miR-320c, hsa-miR-1972, hsa-miR-518c-3p, hsa-miR-302b-3p, hsa-miR-520e-3p, hsa-miR-629-3p, hsa-miR-4303, hsa-miR-376c-3p, hsa-miR-520h

microRNA set: MAP6
